Organism: Saccharomyces cerevisiae S288C
Source: Gene Ontology annotations
Aspect: molecular function
Evidence codes: IDA direct assay

Genes annotated directly (1):
- VIP1 (inositol polyphosphate kinase VIP1): enables, IDA PMID:17412958

GO term: inositol hexakisphosphate 4-kinase activity
Catalysis of the reaction: ATP + 1D-myo-inositol hexakisphosphate = ADP + 4-diphospho-1D-myo-inositol (1,2,3,5,6)pentakisphosphate.
Identifier: GO:0000830
Parent terms: is a inositol hexakisphosphate kinase activity
